# chorioamnionitis

Organism: Rattus norvegicus
Source: Alliance of Genome Resources disease annotations
Evidence codes: IEA electronic annotation

A placenta disease that is an inflammation of the fetal membranes (amnion and chorion) due to a bacterial infection.

Associated genes (9):
- Ager (advanced glycosylation end product-specific receptor): marker via orthology, IEA based on AGER (Hsa)
- Fas (Fas cell surface death receptor): marker via orthology, IEA based on FAS (Hsa)
- Il6 (interleukin 6): marker via orthology, IEA based on IL6 (Hsa)
- Lta (lymphotoxin alpha): implicated via orthology, IEA based on LTA (Hsa)
- Mbl2 (mannose binding lectin 2): implicated via orthology, IEA based on MBL2 (Hsa)
- Mmp9 (matrix metallopeptidase 9): marker via orthology, IEA based on MMP9 (Hsa)
- Tgfb1 (transforming growth factor, beta 1): marker via orthology, IEA based on TGFB1 (Hsa)
- Tnf (tumor necrosis factor): implicated via orthology, IEA based on TNF (Hsa)
- Trem1 (triggering receptor expressed on myeloid cells 1): marker via orthology, IEA based on TREM1 (Hsa)

Identifier: DOID:0050697
Synonyms: amnionitides; amnionitis; chorioamnionitides
Parent terms: is a placenta disease; is a Fetal Diseases; is a Fetal Membranes, Premature Rupture
